Gene set: SPINAL CORD
Species: Homo sapiens
Database: Enrichr library TISSUES Experimental 2025
Set type: genes or proteins expressed in a tissue or cell type
Resource: https://tissues.jensenlab.org/Search

Genes (1107):
A1BG, A2M, AADACL2, AAK1, AARS1, ABAT, ABCA8, ABHD10, ABHD17A, ABHD2, ABHD4, ABR, ACADVL, ACKR1, ACO1, ACO2, ACOT1, ACOT2, ACTN4, ADAMTS9, ADD1, ADD3, ADGRE3, ADIPOR2, ADORA2A,
ADRB2, AFM, AGAP4, AGBL5, AGRN, AHCYL1, AHCYL2, AK3, AKR1B1, ALDH2, ALDH9A1, ALDOB, ALDOC, AMBP, AMFR, AMOT, ANKFY1, ANKH, ANKRD13B, ANKRD17, ANKRD20A1, ANKRD36, ANKRD36C, ANKRD39, ANO6,
ANXA2, ANXA3, ANXA5, AP1G1, AP1M1, AP1M2, AP2A1, AP2A2, AP2M1, AP3B2, APMAP, APOA1, APOA4, APOB, APOE, APOH, ARCN1, ARHGAP45, ARHGDIA, ARL4C, ARMCX6, ARNT2, ARPC2, ARRDC3, ASH1L,
ASPN, ATF4, ATF6, ATF7, ATF7IP, ATN1, ATP1A2, ATP1A4, ATP1B1, ATP1B2, ATP2A3, ATP5F1A, ATP5F1B, ATP5PB, ATP5PD, ATP6V0A4, ATP6V0E2, ATP6V1C1, ATXN7L3, B3GALT2, B3GAT2, B3GNT6, B4GALNT2, B4GALT2, BAALC,
BAIAP3, BASP1, BBOF1, BCAS1, BEX2, BEX3, BEX4, BHLHE41, BLCAP, BMPR1A, BMS1, BNIP3L, BPTF, BRCA1, C3, C3AR1, C4A, C4B, C5, CACNG7, CALR, CAMK2N1, CAMTA2, CANX, CAP1,
CAPN2, CAPNS1, CARNS1, CBLL1, CBR3, CCDC149, CCDC182, CCDC30, CCDC34, CCN4, CCND1, CCNE1, CCNK, CCNL2, CCSER1, CCSER2, CCT3, CCT5, CCT6B, CD164, CD248, CD276, CD37, CD9, CDC20,
CDC25B, CDC26, CDC42SE1, CDC73, CDCA3, CDK2AP1, CDK5R1, CDKL3, CDKN1C, CEBPB, CEBPD, CELF6, CEMIP, CFAP97, CFL2, CHD3, CHERP, CIPC, CITED2, CKB, CLDN15, CLDND2, CLIP4, CLMP, CLN3,
CLTC, CLU, CNDP2, CNIH2, CNOT11, CNOT3, CNTN1, CNTN2, CNTNAP1, CNTNAP2, COL1A1, COL1A2, CORO1A, CORO1C, COX4I1, COX8A, CPXM2, CRTAP, CRTC2, CRYAB, CS, CSDE1, CTNNA2, CTSK, CTTNBP2NL,
CX3CL1, CX3CR1, CXCL1, CXCL16, CXCL2, CXCL3, CXCL8, CXXC5, CYB5D1, CYB5R3, CYLD, CYTIP, DAG1, DBNDD2, DBNL, DCAF5, DCTN2, DCTN4, DDA1, DDI1, DDI2, DDIT4, DDOST, DDX17, DDX19A,
DDX41, DDX5, DDX55, DEDD2, DEF8, DEFB125, DHPS, DIP2B, DIS3L, DLAT, DMAC2, DNAAF3, DNAH11, DNAJA1, DNAJC13, DNAJC6, DNALI1, DNASE1L1, DNASE1L3, DNM2, DOCK5, DOK7, DPF2, DPP6, DPYS,
DPYSL2, DPYSL3, DRP2, DSCAM, DTWD2, DTX4, DUSP5, DUSP7, DUSP9, DYNC1I2, DYNC1LI2, DYNLL2, DYNLT2B, DYRK1A, ECD, ECHS1, EEF1A1, EEF2, EEIG1, EGLN3, EGR3, EHD2, EHMT2, EIF2S3, EIF2S3B,
EIF3C, EIF3CL, EIF4A1, EIF4A2, EIF4EBP2, EIF4EBP3, EIF4G2, ELK4, ELL2, ELMO2, ELOA, ELOVL5, ELOVL7, EMC1, EMC10, EML6, ENHO, ENO1, EP400, EPB41L3, EPHX1, EPHX2, EPPK1, EPS15L1, ESD,
EVI2A, EVI2B, EXOSC10, FABP5, FAM107A, FAM111B, FAM133A, FAM13C, FARSA, FAXDC2, FBF1, FBN1, FBXO32, FBXW5, FCHSD2, FDXR, FEM1B, FGA, FGB, FGF17, FGF3, FGFR1OP2, FGFRL1, FGG, FIBIN,
FKBP1C, FLRT2, FLVCR2, FMNL2, FN3K, FOS, FOSL2, FOXC1, FOXC2, FPR1, FSCB, FSTL1, FTH1, GABRA6, GADD45G, GALK1, GAN, GANAB, GAPDH, GARIN1B, GAS2L3, GASK1B, GATM, GBX2, GC,
GCC1, GDI1, GDI2, GFAP, GJA1, GJB6, GLIPR1, GLIS2, GLO1, GLUL, GNA13, GNAO1, GPR108, GPR137, GPR183, GPR3, GPR37, GPR75, GPRC5A, GPRIN1, GPX4, GRAMD2B, GRID2, GRINA, GRTP1,
GSN, GSTM1, GSTM2, GSTM4, GSTO1, GSTP1, GTF2A1, GTF3A, HACD3, HADHB, HAPLN2, HARS1, HBA1, HBA2, HBB, HBD, HBEGF, HBG1, HBP1, HBZ, HDAC1, HDAC5, HELZ, HERPUD2, HIF1A,
HIGD2A, HIP1, HIPK3, HMG20B, HMGN1, HMOX1, HNRNPA2B1, HNRNPK, HOXA7, HOXB8, HOXD11, HPX, HSD17B10, HSD17B3, HSP90AA1, HSP90AB1, HSP90B1, HSPA1A, HSPA1B, HSPA1L, HSPA2, HSPA4, HSPA4L, HSPA5, HSPA8,
HSPB1, HSPD1, ICAM3, IFI27L2, IFNB1, IFNGR1, IFT22, IGFBP4, IGSF11, IL1B, IL27, IL6, IL6ST, ING4, INHBB, IQCC, IRF1, IRF7, IRF9, ISLR, ISLR2, ITGAV, ITIH1, JMJD8, JTB,
JUND, KARS1, KAT7, KCNMB1, KCTD2, KCTD20, KDELR1, KDM1A, KDM6B, KIAA1191, KIF18B, KIF1A, KIF23, KIF5A, KIF5C, KLC1, KLC3, KLF10, KLF2, KLF3, KLF6, KLF9, KMT5C, KRABD3, KRT1,
KRT12, KRT13, KRT17, KRT18, KRT2, KRT24, KRT25, KRT26, KRT27, KRT28, KRT3, KRT31, KRT32, KRT33B, KRT35, KRT36, KRT37, KRT38, KRT5, KRT6A, KRT6B, KRT6C, KRT7, KRT71, KRT72,
KRT73, KRT74, KRT75, KRT76, KRT77, KRT78, KRT79, KRT84, KRT9, KXD1, LAIR1, LAMA4, LANCL1, LAP3, LAPTM4A, LAPTM4B, LAPTM5, LARP4B, LCE5A, LDHA, LDHAL6B, LETM1, LGALS3BP, LIFR, LILRB5,
LIMD2, LIN28A, LIN9, LIX1, LIX1L, LLGL2, LMAN1, LMNB1, LMNB2, LMO7, LOC102724428, LOC112694756, LRRC4, LUZP2, LY6E, LYVE1, LZTS2, MACF1, MAF1, MAGED4B, MAML2, MANSC1, MAP1B, MAP2K1, MAP4,
MARCHF2, MAZ, MCCD1, MDC1, MDM2, MED13L, MED14, MED28, MEDAG, MEF2D, MEGF9, METRN, METRNL, METTL23, METTL9, MFSD6, MGAT5B, MICALL1, MIER3, MKRN3, MKS1, MLLT1, MLLT11, MLLT6, MMP1,
MMP16, MN1, MOAP1, MORF4L1, MORF4L2, MPEG1, MPHOSPH8, MRPL17, MRPL32, MRPL34, MRPL36, MRPL41, MRPL46, MRPL51, MRPS21, MRPS24, MRPS30, MSL1, MSN, MT1A, MTMR10, MTMR4, MUC4, MX2, MXI1,
MYF5, MYF6, MYH11, MYL7, MYO18B, MYO5A, MYOD1, MYOG, MYOZ1, MYPOP, MYRF, MZT2A, NAA38, NABP2, NAIP, NANOS1, NAPB, NARS1, NBPF3, NCAM2, NCDN, NCF1, NCOA4, NCOA6, NDFIP1,
NDUFC1, NDUFS2, NDUFV1, NEFH, NEFM, NEK4, NELFCD, NETO2, NFAT5, NFE2L1, NFKBIA, NFKBIZ, NFYA, NGRN, NHERF4, NIBAN2, NICN1, NKAPD1, NKX6-2, NLN, NLRP1, NMBR, NME2, NONO, NOP53,
NOXO1, NPIPA2, NPPC, NR1D1, NR1D2, NR1H2, NR4A1, NR4A3, NRIP1, NSA2, NSD3, NSF, NSG1, NT5DC1, NUDC, NUFIP2, NUMA1, NUP188, NUPR1, NWD2, NYAP1, OAT, OAZ1, OGDH, OGFOD1,
OGN, OLA1, OLFML1, OLFML2A, OLIG1, OLR1, OR56B4, OSBPL1A, OSGIN2, OTUB1, OVOL1, OVOL3, OXCT2, OXSR1, P2RX7, P4HTM, PADI2, PAGE3, PAGR1, PAIP2, PAQR6, PARK7, PARP1, PARP6, PATL1,
PCCA, PCDH17, PCDH18, PCDHB10, PCDHB13, PCDHB14, PCDHB15, PCDHB3, PCDHB4, PCDHB6, PCDHB7, PCDHGA5, PCGF2, PCMT1, PCYOX1, PCYT2, PDCD6IP, PDIA2, PDK4, PDPN, PEA15, PEAK1, PEBP1, PFKFB1, PFKFB3,
PFKL, PFKM, PGA4, PGK1, PGK2, PGM2L1, PHB2, PHC3, PHF2, PHF23, PHLDA2, PIGM, PINK1, PIP4K2A, PJVK, PKM, PKP2, PKP4, PLCD1, PLCD3, PLCD4, PLCG1, PLEKHH1, PLS3, PMP2,
PNMA1, PNPLA2, PNRC2, POFUT4, POGZ, POLR2I, POLR3H, POMZP3, POSTN, POU3F1, POU3F4, PPA1, PPIA, PPIAL4A, PPIAL4G, PPIB, PPP1CA, PPP1R10, PPP1R14B, PPP1R15A, PPP1R15B, PPP2R1A, PQBP1, PRDX1, PRDX2,
PRELID3B, PREX1, PRG2, PRICKLE4, PRKAB1, PRKAR1A, PRKCZ, PRKDC, PRPH2, PRR13, PRR18, PRR30, PSG11, PSME4, PTCH1, PTGIR, PTGS2, PTPN23, PTPRZ1, PYGM, PYURF, QDPR, QSER1, RAB14, RAB40B,
RACK1, RAMP2, RAN, RANBP3L, RAPGEF5, RASD1, RASGRF1, RASSF8, RC3H1, REC114, RFX4, RGCC, RGS1, RHBDD2, RHOU, RHPN2, RITA1, RLIM, RNASE6, RNF11, RNF130, RNF181, RNF19A, RNF19B, RNF220,
RNF41, RPL37, RPL4, RPL7, RPL7A, RPS2, RPS27A, RPS3A, RRN3, RSPH10B, RTCB, RTL6, RTN4, RWDD1, S100A5, SACS, SAMD1, SAMD4B, SAMD8, SAMHD1, SARS1, SAV1, SBDS, SCAND3, SCARA3,
SCARB2, SCG3, SCOC, SCRN1, SDE2, SDHA, SDHAF2, SELENON, SEMA5A, SEPTIN14, SEPTIN2, SEPTIN6, SEPTIN7, SEPTIN8, SERF2, SERPINC1, SERPINE1, SERPING1, SESN3, SFXN1, SGK1, SH3GLB2, SHANK1, SIK2, SIN3A,
SIN3B, SIRT2, SIX5, SKI, SLAIN2, SLC12A1, SLC12A2, SLC13A4, SLC16A4, SLC19A1, SLC1A2, SLC25A12, SLC25A3, SLC25A42, SLC29A4, SLC35A4, SLC35B2, SLC35E3, SLC38A1, SLC5A11, SLC6A17, SLC6A3, SLC71A1, SLC9A2, SLC9A4,
SLFN11, SMG7, SMTN, SNAPC3, SNIP1, SNW1, SOCS2, SOD1, SORL1, SORT1, SOX2, SOX8, SPATA9, SPDYE1, SPDYE3, SPECC1L, SPI1, SPSB3, SPTA1, SPTAN1, SPTB, SPTBN1, SRCAP, SRCIN1, SREBF1,
SRF, SRGN, SRRM2, SSNA1, ST13, ST6GALNAC6, STAG3, STARD3, STAT4, STC1, STK31, STOM, STUB1, STX1B, STXBP1, STXBP2, SUPT4H1, SUSD2, SYMPK, SYNC, SYNM, SYS1, SYT13, TAF10, TAF9B,
TAGLN, TAGLN2, TALDO1, TBC1D9B, TCAF1, TCEAL2, TCEAL4, TCF15, TCN2, TESK1, TEX35, TF, TG, TGFB1, THBD, THRSP, TIMP4, TJP1, TJP2, TKT, TLCD3B, TLR4, TMEM121B, TMEM127, TMEM130,
TMEM176A, TMEM178A, TMEM183A, TMEM242, TMEM259, TMEM268, TMEM42, TMEM54, TMEM59, TMEM74, TMEM98, TMOD2, TNFAIP1, TNFAIP2, TNFAIP3, TNFRSF11B, TNFRSF1B, TNFRSF21, TNFSF4, TNIP1, TNNC1, TNR, TNRC6B, TNRC6C, TNS1,
TNXB, TOB2, TOX4, TP53INP2, TPI1, TPTE, TRAK2, TRAP1, TRIB1, TRIM28, TRIM41, TRIR, TRRAP, TSC22D3, TSPAN3, TSPAN31, TTLL12, TTYH2, TTYH3, TUBA1A, TUBA3E, TUBB2B, TUBB4A, TUBB4B, TUBB8B,
TUFM, TULP3, TULP4, TWIST2, TXNL4A, UBA1, UBALD1, UBALD2, UBB, UBC, UBE2E1, UBR4, UCHL1, UCP3, UPF1, UQCRC1, UQCRFS1, URI1, USF2, USP13, USP53, UTRN, VARS1, VASH1, VCAN,
VEZF1, VIM, VPS35, VSTM2A, VXN, WASHC5, WBP1, WDR83OS, WNT3A, YAE1, YIF1A, YIPF5, YPEL5, YWHAB, YWHAE, YWHAG, YWHAH, YWHAQ, YWHAZ, ZBTB37, ZBTB47, ZCRB1, ZDHHC3, ZFAND2A, ZFAND5,
ZFP36, ZFP57, ZFP91, ZFPL1, ZHX3, ZIC1, ZIC3, ZKSCAN1, ZMAT3, ZMIZ1, ZMYM4, ZMYM5, ZMYND11, ZNF106, ZNF146, ZNF195, ZNF28, ZNF287, ZNF358, ZNF417, ZNF443, ZNF460, ZNF488, ZNF621, ZNF652,
ZNF664, ZNF799, ZNF90, ZNRD2, ZRSR2, ZXDC, ZYG11B
